Gene list: Gallbladder Cancer
Species: Homo sapiens
Database: Enrichr library GeDiPNet 2023
Set type: genes associated with a disease
Resource: http://gedipnet.bicnirrh.res.in/

Genes (14):
BCL2, CCAT1, CCKAR, CNTN4, DCC, EGFR, ERBB2, ERBB3, ERBB4, KEAP1, KRAS, PIK3CA, TP53, UCHL1
